Curated Gene Ontology annotations of one organism
Evidence codes: ISS sequence or structural similarity

cytochrome-c oxidase activity (molecular function, GO:0004129)
- MT-CO2 (Cytochrome c oxidase subunit 2): enables, ISS; contributes to, ISS

mitochondrial inner membrane (cellular component, GO:0005743)
- MT-CYB (Cytochrome b): located in, ISS
- MT-CO2: located in, ISS

respiratory chain complex IV (cellular component, GO:0045277)
- MT-CO2: part of, ISS

Organism: Tamias townsendii
